Organism: Homo sapiens
Source: Enrichr library Elsevier Pathway Collection
Set type: genes taking part in a curated pathway
Resource: http://www.transgene.ru/disease-pathways/

Genes (46):
NECTIN2 PLCG2 PVR CD226 KLRF1 ICAM2 ICAM1 RAP1A PXN CD48 RAB4A SYK CTTN FN1 LAT PTK2B CD58 CD2 LCP2 HLA-G RAF1 PAK1 NECTIN3 FYN ITGA4
KLRF2 SOS1 ITGB2 CD2AP CLEC2B VAV2 VAV1 TLN1 KIR2DL4 NFATC2 ICAM3 RAC1 CLEC2A MAP2K1 ITGB1 ITGAL PRF1 VCAM1 CSF1R GRB2 ITGA5

Gene list: Natural Killer Cell Activation through Integrins and non-ITAM-Containing Receptors
